# olmesartan

Organism: Homo sapiens
Source: Harmonizome dataset CTD Gene-Chemical Interactions
Set type: chemical
Association: gene-chemical associations by manual literature curation
Measurement: association by literature curation

A biphenylyltetrazole that has formula C24H26N6O3. (Chemical Entities of Biological Interest Ontology, CHEBI_48416)

Genes (24):
- MPO (myeloperoxidase)
- PDGFRB (platelet derived growth factor receptor beta)
- BAX (BCL2 associated X, apoptosis regulator)
- JUN (Jun proto-oncogene, AP-1 transcription factor subunit)
- MAPK9 (mitogen-activated protein kinase 9)
- ABCC2 (ATP binding cassette subfamily C member 2)
- DAXX (death domain associated protein)
- DHFR (dihydrofolate reductase)
- CRP (C-reactive protein)
- NOS3 (nitric oxide synthase 3)
- CYBA (cytochrome b-245 alpha chain)
- MAPK8 (mitogen-activated protein kinase 8)
- AGT (angiotensinogen)
- ALB (albumin)
- MAPK1 (mitogen-activated protein kinase 1)
- AKT1 (AKT serine/threonine kinase 1)
- ABCB11 (ATP binding cassette subfamily B member 11)
- AGTR1 (angiotensin II receptor type 1)
- ACTA2 (actin alpha 2, smooth muscle)
- TGFB1 (transforming growth factor beta 1)
- FAS (Fas cell surface death receptor)
- IL6 (interleukin 6)
- MAPK3 (mitogen-activated protein kinase 3)
- CASP3 (caspase 3)

Link: http://ctdbase.org/detail.go?type=chem&acc=C437965
